glucuronoxylan metabolic process
Arabidopsis thaliana, Gene Ontology annotations

The chemical reactions and pathways involving xylan, a polymer containing a beta-(1->4)-linked D-xylose backbone decorated with glucuronic acid side units.

Identifier: GO:0010413
Synonyms: glucuronoxylan metabolism
Parent terms: is a xylan metabolic process
Child terms with annotated genes: glucuronoxylan biosynthetic process (12)
Aspect: biological process
Evidence codes: IMP mutant phenotype

Genes annotated directly (2):
- GAUT12 (galacturonosyltransferase 12): acts upstream of or within, IMP PMID:17322407
- IRX9 (Nucleotide-diphospho-sugar transferases superfamily protein): acts upstream of or within, IMP PMID:17322407

Further genes annotated to more specific terms (10):
- PGSIP3 (plant glycogenin-like starch initiation protein 3)
- PGSIP1 (plant glycogenin-like starch initiation protein 1)
- F8H (glucuronoxylan glucuronosyltransferase, putative)
- IRX9-L (Nucleotide-diphospho-sugar transferases superfamily protein)
- GUT2 (Exostosin family protein)
- IRX14-L (Nucleotide-diphospho-sugar transferases superfamily protein)
- GUT1 (Exostosin family protein)
- FRA8 (Exostosin family protein)
- IRX14 (Nucleotide-diphospho-sugar transferases superfamily protein)
- PARVUS (Nucleotide-diphospho-sugar transferases superfamily protein)
